GO term: blood vessel diameter maintenance
Species: Mus musculus
Database: Gene Ontology annotations
Description: Any process that modulates the diameter of blood vessels.
Identifier: GO:0097746
Synonyms: blood vessel diameter homeostasis; regulation of blood vessel diameter
Parent terms: is a vascular process in circulatory system; is a regulation of tube diameter; part of blood circulation
Child terms with annotated genes: maintenance of blood vessel diameter homeostasis by renin-angiotensin (13); regulation of vasoconstriction (98); vasoconstriction (40); vasodilation (80)
Aspect: biological process
Evidence codes: IEA electronic annotation; IGI genetic interaction; IMP mutant phenotype; ISO sequence orthology; ISS sequence or structural similarity; TAS traceable author statement

Genes annotated directly (17):
- Abcc1 (ATP-binding cassette, sub-family C member 1): acts upstream of or within, IMP (occurs in epithelium) PMID:16123331; IMP (occurs in aorta) PMID:26908299
- Abcc9 (ATP-binding cassette, sub-family C member 9): acts upstream of or within, IMP PMID:19675276
- Cbs (cystathionine beta-synthase): acts upstream of or within, IMP PMID:10953023
- Foxc1 (forkhead box C1): acts upstream of or within, IGI with Foxc2 PMID:16678147
- Foxc2 (forkhead box C2): acts upstream of or within, IGI with Foxc1 PMID:16678147
- Gclc (glutamate-cysteine ligase, catalytic subunit): involved in, ISS; IEA; ISO
- Gclm (glutamate-cysteine ligase, modifier subunit): involved in, ISS; IEA; ISO
- Gja5 (gap junction protein, alpha 5): acts upstream of or within, IMP PMID:10747000
- Itgb1bp1 (integrin beta 1 binding protein 1): involved in, ISS; IEA; ISO
- Nos3 (nitric oxide synthase 3, endothelial cell): involved in, IMP PMID:9466966
- P2ry1 (purinergic receptor P2Y, G-protein coupled 1): involved in, ISO; IEA
- P2ry2 (purinergic receptor P2Y, G-protein coupled 2): involved in, IEA; ISO
- Rock1 (Rho-associated coiled-coil containing protein kinase 1): involved in, IMP (occurs in aortic endothelial cell; occurs in blood vessel) PMID:29353861; IEA
- Rock2 (Rho-associated coiled-coil containing protein kinase 2): involved in, IMP (part of cellular response to acetylcholine; part of cellular response to nitric oxide) PMID:29353861; IEA
- Scpep1 (serine carboxypeptidase 1): acts upstream of or within, IGI with Ctsa PMID:24586188
- Tgfbr3 (transforming growth factor, beta receptor III): involved in, TAS PMID:20299672
- Uts2 (urotensin 2): involved in, IEA; ISO

Genes annotated directly: involved in, ISO (4):
Adcy6, Ece1, Kcnma1, Sod3

Genes annotated directly: involved in, IEA (5):
Agtr2, Adrb2, Uts2r, Uts2b, Adra1d

Further genes annotated to more specific terms (182):
Ednra, Fbn1, Calca, Npy1r, Trpm4, Adra2a, Ptgs1, Grk2, Dock4, Cd38, Adra2c, Dock5, Avpr1a, Sod1, Drd1, Ptger2, Itgb1, Kat2b, Tbxa2r, Trpv1, Mrgprd, Klk1b1, Htr7, Tacr1, Cyp2j5,
Hif1a, Adora1, Slc6a4, Cps1, Oxtr, Asic2, Rhoa, Mgll, Shc1, Egfr, Apoe, S100a1, Ext2, Pla2g6, Smpd3, Slc8a1, Ptk2, Dbh, Pecam1, Zdhhc21, Acta2, Ins2, Htr2a, Ptgir, Gucy1a1,
Kcna5, Avpr1b, Manf, Vstm4, P2rx1, Faah, Pde5a, Vegfa, Ren1, Htr2b, Htr1d, Adora2b, Mmp2, Irag1, Grip2, Avp, Casr, Oxgr1, Ucn, Smad6, Htr1b, Hrh1, Adora2a, Atp2b1, Cysltr1,
Stub1, Ins1, Tnf, Wdr35, Mylk, Rgs2, Plod3, Adra1b, Bdkrb2, G6pdx, Agtr1a, Myl9, Gper1, Adrb3, Htr1a, Rap1gds1, Kcnj8, Klf2, Add3, Hmgcr, Per2, C3, Cav1, Bmpr2, Itga9,
Arhgap42, Kng1, Htr2c, Sirt1, Agt, Ext1, Prkg1, F2r, Cacna1c, Ppard, Comp, Cacna1g, Sod2, Esr2, Itga4, Adrb1, Edn2, Fam3a, Pdgfb, Map2k1, Fga, Chrm3, Gja1, Cx3cl1, Gpx1,
Akt1, Atp1a2, Plekha7, Agtr1b, Kng2, Drd5, Mkks, Atg5, Npr3, Mtnr1b, F2rl1, Edn1, Cftr, Adra1a, P2rx4, Src, Gch1, Smtnl1, Edn3, Alox5, Bbs2, Adra2b, Snta1, Ptprm, Chga,
Itga1, Mas1, Trpa1, Scarb1, Serpinf2, Ptger3, Scnn1b, Lep, Ren2, Hrh2, Icam1, Tbxas1, Ptpn11, Svep1, Apln, Nos1, Ahr, Adcyap1, Dusp5, Calhm5, Rbfox2, Bloc1s6, Abl1, Fgb, Avpr2,
Kcnmb1, Fgg, Ptgs2, Ace, Adm, Kdr, Ednrb
